phosphatidylglycerol biosynthetic process
Danio rerio, Gene Ontology annotations

The chemical reactions and pathways resulting in the formation of phosphatidylglycerols, any of a class of phospholipids in which the phosphatidyl group is esterified to the hydroxyl group of glycerol.

Identifier: GO:0006655
Synonyms: phosphatidylglycerol anabolism; phosphatidylglycerol biosynthesis; phosphatidylglycerol formation; phosphatidylglycerol synthesis
Parent terms: is a phosphatidylglycerol metabolic process; is a glycerophospholipid biosynthetic process
Child terms with annotated genes: cardiolipin biosynthetic process (2)
Aspect: biological process
Evidence codes: IEA electronic annotation

Genes annotated directly (2):
- pgs1 (phosphatidylglycerophosphate synthase 1): involved in, IEA
- ptpmt1 (protein tyrosine phosphatase mitochondrial 1): involved in, IEA

Further genes annotated to more specific terms (1):
tamm41
